microRNA set: GO0021954 central nervous system neuron development
Species: Homo sapiens
Database: miEAA, miRWalk GO mature

microRNAs (24):
hsa-miR-10a-5p, hsa-miR-9-5p, hsa-miR-26b-5p, hsa-miR-744-5p, hsa-miR-30c-5p, hsa-miR-320a-3p, hsa-miR-7-5p, hsa-miR-335-5p, hsa-miR-193b-3p, hsa-miR-133b, hsa-miR-148b-3p, hsa-miR-424-5p, hsa-miR-296-3p, hsa-miR-16-5p, hsa-miR-124-3p, hsa-miR-590-3p, hsa-miR-122-5p, hsa-miR-200c-3p, hsa-miR-181b-5p, hsa-miR-21-5p, hsa-let-7b-5p, hsa-miR-101-3p, hsa-miR-34a-5p, hsa-miR-155-5p
